middle ear morphogenesis
Homo sapiens, Harmonizome dataset GO Biological Process Annotations 2025

The process in which the anatomical structures of the middle ear are generated and organized. The middle ear is the air-filled cavity within the skull of vertebrates that lies between the outer ear and the inner ear. It is linked to the pharynx (and therefore to outside air) via the Eustachian tube and in mammals contains the three ear ossicles, which transmit auditory vibrations from the outer ear (via the tympanum) to the inner ear (via the oval window). (Gene Ontology, GO_0042474)

Link: http://amigo.geneontology.org/amigo/term/GO:0042474
Set type: biological process
Association: gene-biological process associations from curated gene annotations
Measurement: association by literature curation

Genes (5):
OSR1, NOG, TBX1, OSR2, GSC
